Signature: Leukemia_Deaglio07_15genes
Species: Homo sapiens
Database: GeneSigDB
Description: Table 2. Differentially expressed genes of known function in the \migration\" cluster" The + or ? in the “Expression” column represents the status of gene expression in migration+ versus migration? CLL samples.
Tissue: Leukemia
Study organism: Human
Platform: Agilent_HumanGenome
Source paper: PMID 17699742, Table21

Genes (15):
- ZAP70 (zeta chain of T cell receptor associated protein kinase 70)
- BAMBI (BMP and activin membrane bound inhibitor)
- H2AC21 (H2A clustered histone 21)
- CD86 (CD86 molecule)
- LPL (lipoprotein lipase)
- ADAM29 (ADAM metallopeptidase domain 29)
- ABCA9 (ATP binding cassette subfamily A member 9)
- ITGAL (integrin subunit alpha L)
- L3MBTL4 (L3MBTL histone methyl-lysine binding protein 4)
- PXDNL (peroxidasin like)
- SEPTIN10 (septin 10)
- PTCH1 (patched 1)
- HECTD2 (HECT domain E3 ubiquitin protein ligase 2)
- LTF (lactotransferrin)
- BCAT1 (branched chain amino acid transaminase 1)
